# Selenot

Organism: Mus musculus
Source: miEAA, miRTarBase mature

microRNAs (4):
mmu-miR-377-3p mmu-miR-3082-5p mmu-miR-496a-3p mmu-miR-342-3p
